Disease: alternating hemiplegia of childhood
Species: Homo sapiens
Database: Rat Genome Database disease ontology annotations
Description: A hemiplegia characterized by recurrent episodes of temporary weakness or complete paralysis on one or both sides of the body.
Identifier: DOID:0050635
Synonyms: AHC; alternating hemiplegia; alternating hemiplegia syndrome
Parent terms: is a hemiplegia
Child terms with annotated genes: Alternating Hemiplegia of Childhood 2 (1); Alternating Hemiplegia of Childhood 1 (2)
Evidence codes: EXP inferred from experiment; IAGP association of genotype and phenotype; ISS sequence or structural similarity

Genes annotated directly (2):
- ATP1A3 (ATPase Na+/K+ transporting subunit alpha 3): EXP from CTD PMID:22842232; IAGP from ClinVar PMID:24033266; IAGP PMID:24431296; 2 more
- ATP1A2 (ATPase Na+/K+ transporting subunit alpha 2): EXP from CTD; IAGP from ClinVar PMID:25741868

Further genes annotated to more specific terms (1):
- CACNA1A (calcium voltage-gated channel subunit alpha1 A)
